chemical compound accumulation: increased (myo-inositol pentakisphosphate)
Saccharomyces cerevisiae S288C, Saccharomyces Genome Database phenotype annotations

Parent terms: is a chemical compound accumulation: increased

Genes whose perturbation gives this phenotype (1):
- SNF1 (AMP-activated serine/threonine-protein kinase catalytic subunit SNF1): null, homozygous diploid, low nitrogen (SLAD), elevated levels of InsP5 relative to wt under conditions of low nitrogen availability PMID:29939992
